mitochondrial processing peptidase complex
Candida albicans SC5314, Gene Ontology annotations

A protein complex consisting of a regulatory subunit (alpha-MPP) and a catalytic subunit (beta-MPP) that catalyzes the release of N-terminal targeting peptides from precursor proteins imported into the mitochondrion.

Identifier: GO:0017087
Parent terms: is a mitochondrial protein-containing complex; is a endopeptidase complex; part of mitochondrial matrix
Aspect: cellular component
Evidence codes: IBA biological aspect of ancestor

Genes annotated directly: part of, IBA (4):
MAS2, AXL1, MAS1, COR1
